# negative regulation of cell maturation (GO:1903430)

Organism: Caenorhabditis elegans
Source: WormEnrichr library GO Biological Process AutoRIF
Set type: genes linked to the term through PubMed papers that mention both

Genes (24):
- cdk-1 (Cyclin-dependent kinase 1)
- daf-11 (Receptor-type guanylate cyclase daf-11;guanylate cyclase)
- daf-2 (Insulin-like receptor subunit beta;Protein kinase domain-containing protein;receptor protein-tyrosine kinase)
- daf-28 (uncharacterized protein)
- daf-7 (Dauer larva development regulatory growth factor daf-7)
- dyn-1 (Dynamin)
- egg-4 (Inactive protein-tyrosine phosphatase egg-4)
- egg-5 (Inactive protein-tyrosine phosphatase egg-5)
- fem-3 (Sex-determination protein fem-3)
- glp-1 (glp-1/Notch intracellular domain)
- inx-14 (Innexin-14)
- inx-21 (Innexin)
- inx-22 (Innexin)
- inx-8 (Innexin-8)
- inx-9 (Innexin)
- lst-4 (PX domain-containing protein;Sorting nexin lst-4)
- mbk-2 (Dual specificity tyrosine-phosphorylation-regulated kinase mbk-2)
- mpk-1 (Mitogen-activated protein kinase mpk-1)
- rab-5 (small monomeric GTPase)
- sacy-1 (RNA helicase)
- spr-1 (REST corepressor spr-1)
- twk-1 (Potassium channel domain-containing protein)
- unc-115 (Actin-binding lim zn-finger protein limatin involved in axon guidance)
- vps-34 (Phosphatidylinositol 3-kinase catalytic subunit type 3)
